IL10 (Homo sapiens): relations recorded in MSigDB transcription factor motif sets

IL10 controls expression of ABL2; ABLIM1; ABTB2; ACADSB; ACVR1; ACVR2A; ADCY10; ADCY8; ADGRB3; AEBP2; AHR; ALDOC; ANKRD12; ANKRD13A; ANKRD35; ANKS1B; APBA1; APOBEC2; APOO; ARL4C; ASH1L; AZIN1; BMP1; BTBD3; C12orf42.
IL10 controls expression of CA6; CAB39; CABP5; CACNB3; CALCRL; CAPN6; CAPZA1; CCN4; CDH10; CDIN1; CDKN2B; CDKN2C; CEP57; CHODL; CHRNB3; CLSTN2; COL7A1; CREBZF; CRH; CTCF; CTNNA3; CXXC5; CXorf58; CYB5R4; CYLD.
IL10 controls expression of DAP3; DCAF17; DCTN1; DDIT4; DDX6; DENND4A; DES; DMC1; DNAJB5; DNM3; DOP1A; DPF3; DYNC1I1; DYNLRB2; DYSF; EDC4; ELAVL2; EN1; EPHA3; EPHB2; ESRRA; EYA1; EYA2; FAM107A; FAM217B.
IL10 controls expression of FAM76B; FBXO24; FERRY3; FKBP3; FNBP1L; FOXI1; FOXO3; FOXP2; FRMD3; FZD9; GAB2; GCAT; GHDC; GLRA1; GNL3; GOLGA2P5; GOLGA6A; GOLGA6L2; GOLGA8A; GOLPH3L; GPC4; GPHN; GPR156; GREB1L; GRIA1.
IL10 controls expression of GTF2F2; H1-0; HCFC2; HCN1; HFM1; HIF1A; HNF1B; HOXA2; HOXB2; HOXD10; IKZF2; IKZF5; IMPDH2; INPPL1; IP6K3; IRS1; IRX4; ITCH; JPH1; KCNH2; KCNQ4; KCTD8; KIFBP; KLF14; KLHL1.
IL10 controls expression of KTN1; LBX1; LCOR; LHFPL6; LHX1; LIN28A; LNPK; LPCAT3; LRCH4; LRRTM1; MAB21L2; MAP1LC3B; MAP2K5; MAP3K13; MAX; MED13; METTL8; MGAT4C; MXI1; MYF6; MYL1; NEDD4; NHLH2; NIPBL; NLK.
IL10 controls expression of NMNAT2; NOL4; NPPA; NR3C1; NRGN; NXPH4; OBSCN; ONECUT2; PARP16; PASK; PBRM1; PCBP4; PCDHAC2; PDGFRA; PIK3R3; PLEKHA6; PNOC; POU3F3; PPP1R12C; PPP1R3D; PPP1R7; PPP2R2B; PPP3CA; PRRG4; PSME3.
IL10 controls expression of PSME3IP1; PUM3; R3HDM2; RAB1A; RAD51AP1; RAMP2; RBM39; RBX1; RESF1; RFTN2; RFX3; RNF14; RNF152; RPL4; RPS6KB1; RSBN1; RSPRY1; SCUBE3; SELPLG; SEMA7A; SERPINI1; SESN1; SKIDA1; SLC12A2; SLC16A6.
IL10 controls expression of SLC23A2; SLC25A12; SLC4A10; SORT1; SOST; SOX4; SPINK5; SPOCK2; SPRED1; ST7L; STK3; STX4; TAF5; TBX2; TGFBR1; TGIF1; TGIF2; TLK2; TMED10; TMEM109; TMEM125; TNFRSF19; TNIP3; TNKS1BP1; TNS2.
IL10 controls expression of TRAF3; TRAF7; TRIM55; TSHZ2; TUBB2B; TUBB4A; UBE3D; UBR5; UNC13B; UNC79; UQCRC2; USP15; VAMP8; WARS1; WBP1L; WDR49; WNT10A; WNT2; WWC1; YY1AP1; ZBTB43; ZC3H18-AS1; ZEB2; ZMYND8; ZNF593.
IL10 has its expression controlled by AR; CDC5L; CEBPA; CEBPB; CEBPG; DBP; EGR1; EGR2; EGR3; ETS2; FOXA1; FOXF2; FOXJ1; FOXO4; GATA4; GATA6; GFI1; GTF2A1; GTF2A2; HNF1A; HNF4A; HSF1; HSF2; IRF8; JUN [PMID 15699140].
IL10 has its expression controlled by LEF1; MAX; MAZ; MEF2A; MEIS1; MYC; MYOD1; MYOG; NFE2; NFE2L2 [PMID 22736252]; NHLH1; NKX2-1; NR1H4; NR3C1; PDX1; PITX2; POU2F1; POU6F1; PPARA; REPIN1; SOX9; SREBF1; SRF; STAT5A; STAT6 [PMID 8602263, 8602264].
IL10 has its expression controlled by TCF4; TEAD1; TFAP4; TFCP2; TGIF1; TP53; XBP1; YY1; ZBTB14; ZEB1; ZIC2; ZIC3.